Disease: orchitis
Species: Danio rerio
Database: Alliance of Genome Resources disease annotations
Description: Inflammation of a TESTIS. It has many features of EPIDIDYMITIS, such as swollen SCROTUM; PAIN; PYURIA; and FEVER. It is usually related to infections in the URINARY TRACT, which likely spread to the EPIDIDYMIS and then the TESTIS through either the VAS DEFERENS or the lymphatics of the SPERMATIC CORD.
Identifier: DOID:2518
Synonyms: inflammation of testis; Orchitides; orchititis
Parent terms: is a testicular disease
Evidence codes: IEA electronic annotation

Associated genes (13):
- ccl35.1 (chemokine (C-C motif) ligand 35, duplicate 1): implicated via orthology, IEA based on Ccl5 (Rno)
- ccl35.2 (chemokine (C-C motif) ligand 35, duplicate 2): implicated via orthology, IEA based on Ccl5 (Rno) | marker via orthology, IEA based on Ccl2 (Rno)
- ccl38.1 (chemokine (C-C motif) ligand 38, duplicate 1): marker via orthology, IEA based on Ccl2 (Rno)
- ccl38.6 (chemokine (C-C motif) ligand 38, duplicate 6): marker via orthology, IEA based on Ccl2 (Rno)
- ccr11.1 (chemokine (C-C motif) receptor 11.1): marker via orthology, IEA based on Ccr5 (Rno)
- hnrnph1 (heterogeneous nuclear ribonucleoprotein H1): implicated via orthology, IEA based on Hnrnph1 (Rno)
- hnrnph1l (heterogeneous nuclear ribonucleoprotein H1, like): implicated via orthology, IEA based on Hnrnph1 (Rno)
- hspd1 (heat shock protein family D (Hsp60) member 1): implicated via orthology, IEA based on Hspd1 (Rno)
- il6r (interleukin 6 receptor): marker via orthology, IEA based on Il6r (Rno)
- pecam1b (platelet and endothelial cell adhesion molecule 1b): marker via orthology, IEA based on Pecam1 (Rno)
- serpina1 (serpin peptidase inhibitor, clade A (alpha-1 antiproteinase, antitrypsin), member 1): marker via orthology, IEA based on Serpina1 (Rno)
- serpina1l (serine (or cysteine) proteinase inhibitor, clade A (alpha-1 antiproteinase, antitrypsin), member 1, like): marker via orthology, IEA based on Serpina1 (Rno)
- tbx21 (T-box transcription factor 21): marker via orthology, IEA based on Tbx21 (Rno)
